# MP_ABNORMAL_CONE_ELECTROPHYSIOLOGY

Organism: Mus musculus
Source: MSigDB 2026.2.Mm, Mammalian Phenotype Ontology

any functional anomaly of light adapted vision mediated by the cones

Members (101):
- Acta2 (actin alpha 2, smooth muscle, aorta)
- Adgrv1 (adhesion G protein-coupled receptor V1)
- Agtpbp1 (ATP/GTP binding protein 1)
- Asrgl1 (asparaginase like 1)
- Atp8a2 (ATPase, aminophospholipid transporter-like, class I, type 8A, member 2)
- Bbs1 (Bardet-Biedl syndrome 1)
- Bbs4 (Bardet-Biedl syndrome 4)
- Bsg (basigin)
- C1qtnf5 (C1q and tumor necrosis factor related protein 5)
- Cabp4 (calcium binding protein 4)
- Cacna1f (calcium channel, voltage-dependent, alpha 1F subunit)
- Cacna2d4 (calcium channel, voltage-dependent, alpha 2/delta subunit 4)
- Ccdc66 (coiled-coil domain containing 66)
- Cep290 (centrosomal protein 290)
- Cerkl (ceramide kinase-like)
- Cfap418 (cilia and flagella associated protein 418)
- Clcn2 (chloride channel, voltage-sensitive 2)
- Cnga3 (cyclic nucleotide gated channel alpha 3)
- Cngb3 (cyclic nucleotide gated channel beta 3)
- Cplx3 (complexin 3)
- Crx (cone-rod homeobox)
- Dab1 (disabled 1)
- E2f1 (E2F transcription factor 1)
- Egflam (EGF-like, fibronectin type III and laminin G domains)
- Elovl4 (ELOVL fatty acid elongase 4)
- Eml1 (echinoderm microtubule associated protein like 1)
- Fkrp (fukutin related protein)
- Fscn2 (fascin actin-bundling protein 2)
- Glra1 (glycine receptor, alpha 1 subunit)
- Gnao1 (guanine nucleotide binding protein, alpha O)
- Gnat1 (G protein subunit alpha transducin 1)
- Gnat2 (G protein subunit alpha transducin 2)
- Gnb3 (guanine nucleotide binding protein (G protein), beta 3)
- Gpr179 (G protein-coupled receptor 179)
- Grm6 (glutamate receptor, metabotropic 6)
- Grn (granulin)
- Gt(ROSA)26Sor (gene trap ROSA 26, Philippe Soriano)
- Guca1a (guanylate cyclase activator 1a (retina))
- Gucy2e (guanylate cyclase 2e)
- Hcar1 (hydrocarboxylic acid receptor 1)
- Impg2 (interphotoreceptor matrix proteoglycan 2)
- Irx6 (Iroquois homeobox 6)
- Kcnb1 (potassium voltage gated channel, Shab-related subfamily, member 1)
- Kcnv2 (potassium channel, subfamily V, member 2)
- Lca5 (Leber congenital amaurosis 5 (human))
- Lpcat1 (lysophosphatidylcholine acyltransferase 1)
- Lrit1 (leucine-rich repeat, immunoglobulin-like and transmembrane domains 1)
- Lrit3 (leucine-rich repeat, immunoglobulin-like and transmembrane domains 3)
- Lrp5 (low density lipoprotein receptor-related protein 5)
- Mdm1
- Mertk (MER proto-oncogene tyrosine kinase)
- Mir124a-1 (microRNA 124a-1)
- Mir124a-1hg (Mir124-1 host gene (non-protein coding))
- Mirc35hg (microRNA cluster 35, host gene)
- Nmnat1 (nicotinamide nucleotide adenylyltransferase 1)
- Nr2e3 (nuclear receptor subfamily 2, group E, member 3)
- Nrl (neural retina leucine zipper gene)
- Nxnl1 (nucleoredoxin-like 1)
- Nxnl2 (nucleoredoxin-like 2)
- Nyx (nyctalopin)
- Opa1 (OPA1, mitochondrial dynamin like GTPase)
- Opn1sw (opsin 1 (cone pigments), short-wave-sensitive (color blindness, tritan))
- Otx2 (orthodenticle homeobox 2)
- Pcare (photoreceptor cilium actin regulator)
- Pcdh15 (protocadherin 15)
- Pde6b (phosphodiesterase 6B, cGMP, rod receptor, beta polypeptide)
- Pde6c (phosphodiesterase 6C, cGMP specific, cone, alpha prime)
- Pde6d (phosphodiesterase 6D, cGMP-specific, rod, delta)
- Pex1 (peroxisomal biogenesis factor 1)
- Pitx2 (paired-like homeodomain transcription factor 2)
- Prickle3 (prickle planar cell polarity protein 3)
- Prom1 (prominin 1)
- Prph2 (peripherin 2)
- Reln (reelin)
- Rgs11 (regulator of G-protein signaling 11)
- Rho (rhodopsin)
- Rorb (RAR-related orphan receptor beta)
- Rp1 (retinitis pigmentosa 1 (human))
- Rp1l1 (retinitis pigmentosa 1 homolog like 1)
- Rp2 (retinitis pigmentosa 2 homolog)
- Rpe65 (retinal pigment epithelium 65)
- Rpgr (retinitis pigmentosa GTPase regulator)
- Rpgrip1 (retinitis pigmentosa GTPase regulator interacting protein 1)
- Rs1 (retinoschisis (X-linked, juvenile) 1 (human))
- Rtbdn (retbindin)
- Spata7 (spermatogenesis associated 7)
- Stra6 (stimulated by retinoic acid gene 6)
- Syne2 (spectrin repeat containing, nuclear envelope 2)
- Thrb (thyroid hormone receptor beta)
- Tlcd3b (TLC domain containing 3B)
- Tmem135 (transmembrane protein 135)
- Tmem138 (transmembrane protein 138)
- Trpm1 (transient receptor potential cation channel, subfamily M, member 1)
- Tshr (thyroid stimulating hormone receptor)
- Tubgcp4 (tubulin, gamma complex component 4)
- Tulp1 (TUB like protein 1)
- Unc13b (unc-13 homolog B)
- Usp45 (ubiquitin specific petidase 45)
- Vldlr (very low density lipoprotein receptor)
- Vsx1 (visual system homeobox 1)
- Whrn (whirlin)

Exact source: MP:0004022
